TMEM163
Homo sapiens, miEAA, NPInter mature

microRNAs (9):
hsa-miR-21-3p, hsa-miR-342-3p, hsa-miR-370-3p, hsa-miR-377-3p, hsa-miR-497-3p, hsa-miR-5195-3p, hsa-miR-532-3p, hsa-miR-590-3p, hsa-miR-6893-3p
